GO term: histone locus body
Species: Gallus gallus
Database: Gene Ontology annotations
Description: A nuclear body associated with the histone gene locus that is thought to contain all of the factors necessary for histone mRNA transcription and pre-mRNA processing. In Drosophila, U7 snRNP is located in the histone locus body rather than the distinct Cajal body.
Identifier: GO:0035363
Synonyms: HLB
Parent terms: is a nuclear ribonucleoprotein granule
Aspect: cellular component
Evidence codes: IEA electronic annotation

Genes annotated directly (2):
- CRAMP1 (cramped chromatin regulator homolog 1): is active in, IEA
- ICE2 (interactor of little elongation complex ELL subunit 2): located in, IEA
